'de novo' IMP biosynthetic process
Candida albicans SC5314, Gene Ontology annotations

The chemical reactions and pathways resulting in the formation of IMP, inosine monophosphate, by the stepwise assembly of a purine ring on ribose 5-phosphate.

Identifier: GO:0006189
Synonyms: 'de novo' IMP anabolism; 'de novo' IMP biosynthesis; 'de novo' IMP formation; 'de novo' IMP synthesis
Parent terms: is a IMP biosynthetic process
Aspect: biological process
Evidence codes: IBA biological aspect of ancestor; IEA electronic annotation; IGI genetic interaction

Genes annotated directly (6):
- ADE17 (bifunctional phosphoribosylaminoimidazolecarboxamide formyltransferase/IMP cyclohydrolase): involved in, IBA
- ADE2 (phosphoribosylaminoimidazole carboxylase): acts upstream of or within, IEA
- ADE8 (phosphoribosylglycinamide formyltransferase): involved in, IBA
- ADE6 (phosphoribosylformylglycinamidine synthase): acts upstream of or within, IEA
- ADE1 (phosphoribosylaminoimidazolesuccinocarboxamide synthase): acts upstream of or within, IGI with SGD:S000000070 PMID:3062368 | involved in, IBA
- ADE5,7 (bifunctional aminoimidazole ribotide synthase/glycinamide ribotide synthase): acts upstream of or within, IEA
